retinal telangiectasia
Homo sapiens, Harmonizome dataset DISEASES Text-mining Gene-Disease Association Evidence Scores

Set type: disease
Association: gene-disease associations from automated text-mining of biomedical literature
Measurement: association by text-mining

Genes (29):
NDP, CRB1, CTC1, TSPAN12, AGGF1, IKBKG, GLMN, FZD4, PDCD10, VEGFA, KRIT1, SOX18, TINF2, POLK, GRAP2, GCNT2, LRP5, FOXC2, RASA1, ACVRL1, CX3CL1, CX3CR1, PAX6, NOTCH3, NOTCH4,
CCR2, FN1, MYCN, TERT
